Organism: Mus musculus
Source: miEAA, GO Annotations indirect mature

microRNAs (17):
- mmu-miR-3473c
- mmu-miR-98-5p
- mmu-miR-223-3p
- mmu-miR-146b-5p
- mmu-miR-142a-3p
- mmu-miR-410-5p
- mmu-miR-146a-5p
- mmu-miR-301b-3p
- mmu-miR-211-5p
- mmu-miR-335-3p
- mmu-miR-7a-5p
- mmu-let-7i-5p
- mmu-miR-204-5p
- mmu-miR-1894-5p
- mmu-miR-181b-5p
- mmu-miR-541-5p
- mmu-miR-7b-5p

microRNA set: positive regulation of T-helper 2 cell cytokine production (GO:2000553)
